ZBTB3 (zinc finger and BTB domain containing 3)
Homo sapiens, ChEA3 tissue library, brain

Content: genes co-expressed with the factor in samples of this tissue

Co-expressed genes (300):
TCF23 C5AR2 HERC2P5 NIBAN3 HERC2P8 GGT6 USHBP1 TMEM236 RP11-307A17.2 KCNK6 RP11-386I23.1 PDE6A RP11-15G8.1 SLC25A45 IKZF3 CA5A ORC6 SPIB TNFRSF9 TOR1AIP2 AL365202.1 PKD1L2 ZNF554 XKR5 PAN3
MOGAT3 RNF125 SCIN LRRC74B NUGGC SACK1F ZNF665 GCNT3 SLC52A1 SLC9A4 NANOG CLNK TLCD2 KIR3DX1 KCNA7 HCAR1 TSPAN10 CTD-2521M24.4 ANKLE1 TRIM72 SH2D3A NCMAP SPN RASGRP3 CASP10
PINLYP SAG CA6 ZNF738 ZNF556 C6orf132 RP11-229P13.2 GSDMA FBXO48 UGT2A1 CASP2 DAAM1 AMD1P4 NLRP12 ZC3H12D RP11-153I24.5 CRX RPAIN IL12RB1 ANKRD10 FCRL2 DAPK2 PRRG4 TRIM73 SLC51A
ZNF969P MARVELD2 YWHAQP5 RP11-10O17.1 CTCFL INMT GFI1B IDO2 ADGRE2 CCL28 CASP14 CKS2 LSM12 CNOT9 PTGIR AC156455.2 PCDHB1 CABP4 AICDA PATE4 ZNF431 RP11-286N22.8 AP1S3 THRAP3 RP5-1000K24.2
PTPN7 GALR1 RDH16 C1orf56 GEMIN6 TNFAIP8 ACSM2A ZNF814 GUSBP3 ACKR2 SRSF3 CATSPERB MDM4 ZFP42 LILRA2 CCDC122 HYAL4 RP1-76C18.1 ZNG1C SULT2A1 AC073065.3 RP11-515E23.1 NUDT19 TMEM78 KCNE1
FAM110D TMEM154 IQANK1 CSTL1 ZNF101 SKIDA1 MEIOC PRAM1 SLFN12L CLEC7A C1orf167 SKA1 RHD CFAP107 C2orf81 ZNF286A NECTIN4 LY9 ZNF26 MTND4P30 MTPAP SLC36A2 ZBTB8B SLC27A5 PLA2G2C
RP4-635E18.9 TRIM38 HELB KB-1980E6.2 MRPS17P1 CHST12 MZB1 PROM2 TMSB15A SHISAL2A KCNG4 TSLIG3C GTF2IP7 HSD17B2 ANAPC15 C4orf36 EXOSC8 CENPK KLK10 NMNAT1 LDHAL6CP CTRC STMND1 TMEM170A ZNF70
ZBTB25 HMGB2 AL049794.1 CCL16 LGSN FCAR FAM221A F2RL3 EFCAB3 NDE1P2 TMEM105 MIA2 CIROZ RP11-74M13.4 GHR STAP2 PARD6B HYPK ZNG1F ADH4 SHQ1 FFAR4 PSD4 RP11-428G5.7 MORN3
ATP8B3 PDE11A AC111200.2 RAD52 STRN3 CLN3 RHBG MARCKSL1P2 CENPL ZBTB8A ZNF486 ZNF843 NOX5 MIXL1 NEK5 IYD XRRA1 ACOXL ATP1A4 CCR4 WFDC1 POGLUT1 RP1-217P22.2 CNKSR3 CYP4F8
TRMT10B GTSF1 RP1-296G17.3 SLC5A5 TRA2A APELA PGBD4 TRAPPC2 ZNF383 DSG3 FFAR2 DENND2C DDX52 AC000367.1 PNLIPRP1 TTC22 PTTG1 PCLAF RP11-124L9.1 CHST5 TMEM40 ZNF774 PRSS27 TOGARAM2 RP11-333E13.4
IZUMO1 DLEU1 ZNF793 C2CD4A TRPM8 ZYG11A KLRK1 RP11-58E21.1 TMEM138 CDH17 FLT3LG MCOLN3 MYCBPAP DOCK8 ZNF286B LRRC57 NSMCE2 ZNF99 G2E3 OCLN CTB-134H23.3 PLIN5 ADAM3A THUMPD1 ZNF674
AASS HMGB1 MRLN ACSM2B ZNF506 ZBTB43 EYS ZNF716 LDHBP1 MTF2 IGSF6 RPL21P135 ZNF100 TBXA2R TOB1 FOXL2NB ZFHX4 CIITA ZSWIM1 MLANA STXBP4 AC016712.1 SEC14L6 SLC5A1 ZNF490
